# Pharyngeal Arch Hypoplasia MP:0003873

Organism: Mus musculus
Source: Enrichr library MGI Mammalian Phenotype Level 4 2024
Set type: genes associated with a phenotype
Resource: http://www.informatics.jax.org/

Genes (11):
Aldh1a2 Foxo1 Gata3 Gng5 Gtf2i Gtf2ird1 Hand2 Mecom Setd2 Tdg Vegfa
